ATPase inhibitor activity
Candida parapsilosis CDC317, Gene Ontology annotations

Binds to and stops, prevents or reduces an ATP hydrolysis activity.

Identifier: GO:0042030
Synonyms: adenosinetriphosphatase inhibitor
Parent terms: is a molecular function inhibitor activity
Aspect: molecular function
Evidence codes: IEA electronic annotation

Genes annotated directly (1):
- CPAR2_105160 (uncharacterized protein): enables, IEA
